Organism: Mus musculus
Source: miEAA, miRTarBase mature

microRNAs (8):
- mmu-miR-5101
- mmu-miR-136-5p
- mmu-miR-499-5p
- mmu-miR-1192
- mmu-miR-495-3p
- mmu-miR-208a-3p
- mmu-miR-190a-5p
- mmu-miR-208b-3p

microRNA set: Foxp2
